# ZNF732 (zinc finger protein 732)

Organism: Homo sapiens
Source: ChEA3 tissue library, heart
Content: genes co-expressed with the factor in samples of this tissue

Co-expressed genes (300):
LAMA1, ZNF730, TBL1Y, HELLS, CCDC138, ZNF92, DNA2, SCML2, ZNF124, ZNF681, AMER3, BRIP1, CLCN5, ADGRV1, HAS2, H2AC21, H1-3, TACR3, MSANTD3-TMEFF1, STOX1, RP11-746P2.3, SLC16A9, PRTG, GREB1L, LGR4,
H2BC9, BMPER, LRIG3, ZNF43, POLE, CTD-2561J22.2, H3C11, TRIM36, H3C12, FAM169A, NETO1, FANCD2, MCM10, PRIM1, LGR5, GRIN2B, NUP155, MEIS1, CNTNAP2, RP11-478C6.6, PLPPR5, WNK3, LRP1B, LIX1, ZGRF1,
CHEK1, ACVR2B, PLCH1, ZNF214, FAM234B, KLHL23, RFWD3, PROKR1, TRIM71, NUP205, RBBP8, DDIAS, FBXO5, SKA1, MSH6, DTL, FAM89A, MCM8, RIMBP3C, H2AC7, RBM12, MEX3C, TIGD4, C4orf46, MASTL,
NDC1, CYB5D1, HNRNPA1, RP11-244E17.1, ZNF850, LYPD6, CPLX2, GINS1, BNIP3P17, PAQR8, P3H2, FLVCR1, SOX11, SINHCAF, NUP50, PPAT, NEMP1, FAT3, RFC5, ZNF678, ARID2, E2F5, INSRR, AC005307.3, COL25A1,
RNF138, SMARCAD1, PELI2, ZNF714, SUV39H2, RFC3, FAR2P3, MPHOSPH9, SALL4, EPHA4, CCNJ, NXPH2, NUP160, ZBTB39, CDC7, CIT, MTF2, RAD51AP1, CAPN13, RP11-255H23.2, ZNF107, DSC2, ZNF85, RPL4, PALS2,
EIF4B, IPO5, SYNDIG1L, GNAL, BAG4, ZNF708, RAB39A, PLLP, ZNF608, ZSCAN12, BLM, TMPO, KIF18A, ADAMTS20, ZNF660, CSNK2A2, PRKDC, RP11-478C6.5, CDC25A, ZIK1, CBX5, PLK4, KLF1, NUP153, ZNF138,
CPSF6, NELL2, ZNF286A, FZD5, CECR2, SLC2A3, STIL, ZNF195, CDCA7, FANCB, RUBCNL, EPHB2, GAD1, REST, URB2, ANAPC1, PSTPIP2, HASPIN, HOXB1, RP11-40A7.2, CTTNBP2, FANCI, ZNF443, C5, H3C4,
ZNF737, CCDC77, GSTCD, PLPPR4, DEPDC1B, TMSB15A, TFAM, TOPBP1, EZH2, SLC35B4, USP51, MSH2, SLC5A3, CDC25C, BRCA2, ZNF93, AUNIP, CTSV, CEP72, KDM6A, LOC102724560, CPAP, UTP20, ACP4, PTPN13,
HHIPL2, TET1, SMC3, INSM1, CDC6, SPOCK3, ZNF695, TCF20, KIF20B, ETNK1, SFPQ, H3C2, HAUS6, LRRC9, LIN28A, DBF4, TENM4, KEL, ZNF625, SP1, ZNF121, SRSF3, VMA21, ALX1, AGKP1,
FZD3, PTPRZ1, TTK, CSE1L, PROM1, LEF1, ITPRIPL1, KCNA1, FSHR, NPM1, H2BC12, ZNF473, RP11-615I2.3, XRCC2, RAD54L2, EXO1, KIT, TET3, TAF1B, SENP1, RP11-520B13.8, CENPE, SALL1, RELN, BORA,
RPL7AP65, KIF15, FANCA, ZNF627, RAD54B, LIN54, RP11-313J2.1, MID1, CENPH, CELSR3, RBL1, H2AZ1, RP11-598P20.3, MAP3K9, ZNF551, ATP6V0A2, EML4, CIP2A, NCAPG, ZNF826P, ZKSCAN2, ZSCAN29, CCKBR, ORC1, MIS18BP1,
POLD3, E2F2, ZNF254, HAUS1, RRP1B, ZDHHC23, H4C6, RPL6, WDR76, MINAR1, JAG1, FUBP1, H1-2, CRYGN, ASPM, SRSF7, PPM1H, PARD6B, ARHGAP19, QSER1, KIF14, HSFY3P, EEF1G, XRCC5, RFX3
